# neutrophil differentiation

Organism: Xenopus laevis
Source: Gene Ontology annotations
Aspect: biological process
Evidence codes: ISS sequence or structural similarity

The process in which a myeloid precursor cell acquires the specialized features of a neutrophil.

Genes annotated directly (1):
- jagn1.L (jagunal homolog 1 L homeolog): acts upstream of or within, ISS

Identifier: GO:0030223
Synonyms: neutrophil cell differentiation; neutrophil granulocyte differentiation; neutrophil granulocytopoiesis
Parent terms: is a granulocyte differentiation
